# sno(s)RNA catabolic process

Organism: Macaca mulatta
Source: Gene Ontology annotations
Aspect: biological process
Evidence codes: IBA biological aspect of ancestor

The chemical reactions and pathways resulting in the breakdown of snoRNA, small nucleolar RNA, any of a class of small RNAs that are associated with the eukaryotic nucleus as components of small nucleolar ribonucleoproteins.

Genes annotated directly (1):
- NUDT16 (nudix hydrolase 16): involved in, IBA

Further genes annotated to more specific terms (2):
EXOSC10, ZCCHC7

Identifier: GO:0016077
Synonyms: sno(s)RNA breakdown; sno(s)RNA catabolism; sno(s)RNA degradation
Parent terms: is a RNA catabolic process; is a sno(s)RNA metabolic process
Child terms with annotated genes: nuclear polyadenylation-dependent snoRNA catabolic process (2)
